# PMC7889611-41467 2021 21346 MOESM10 ESM.xlsx-High TSA Score correlations-Supplementary Data 6 Genes With Expression That Positively Correlate With A High TSA Score In AIRE And Corneocyte-Like mTECs AIRE

Organism: Homo sapiens
Source: Enrichr library Rummagene transcription factors
Set type: gene sets mined from supplementary tables of open-access papers
Resource: https://rummagene.com/

Genes (344):
MSI1, MSMB, NAP1L3, CFAP251, OVGP1, CASP14, CGB2, OLFM3, LILRB2, S100A5, RXRG, CST6, FXYD7, FOXC2, CACNA1A, INCA1, EDARADD, FOXQ1, GH2, CD80, FABP6, TGFA, EPHA7, CCL4L1, LMO1,
CCL17, FOLR2, KLK10, ADAM22, CGB3, CBLN1, KRT80, SPINK5, CTF1, GRIN3A, RDH12, DSC3, SPRR1B, CGB8, RASA4, BNIPL, TMEM38A, ITGAM, KRT6A, ASPM, RPS6KA6, CDX2, SCN3B, STOX1, UPB1,
CCK, ATG9B, XKR6, PRSS27, KRTDAP, P2RX1, GABRA2, MMP9, DPYSL5, SERPINB7, IVL, CALY, TMEM231, CLDND2, LY6G6C, PRG3, MS4A8, CYTH4, FITM1, ARHGAP33, LILRA6, TMPRSS11E, PRSS37, THNSL2, ARG1,
CCL4L2, PPP1R36, CSTA, GAST, MNS1, LIPK, TNNI3, RORB, PLA2G1B, IYD, VWC2, AK8, TPPP, RFX4, INS, CES1, TMEM190, SRRD, RASA4B, CFAP90, GFRA3, TFR2, MS4A7, HTR3A, SLC15A3,
MIOX, MRGPRF, PCDH10, RCVRN, DNM1, AVEN, TFPI2, KRT77, WFDC12, SPAG8, MUC15, KRT10, SPACA3, TMPRSS11D, IQUB, SFTPC, CCL27, SNX20, CTNNA3, LYPD2, SLC14A2, TDO2, TEKT4, KRT16, SLURP1,
DPY19L2P2, LHB, RBM20, OPRL1, TMPRSS11F, RASGRP2, KCND2, CSH1, LYPD1, ANXA9, SHD, CALML5, OLR1, KRT79, OXT, DSC1, PARVG, NOX4, FOLR3, SDR16C5, PODXL2, RAB3C, LONRF2, MT4, PLCXD3,
KLF16, KRT75, SNCG, FZD9, DRC10, APOA1, VSIG2, DRC9, LILRA1, SPATA6L, SCGB1A1, DPY19L2, IFT140, IL36G, ALAS2, LILRB5, GAD1, APOC3, IQCH, FCN1, TBC1D30, DNMT3L, IDO1, SAP25, TNFAIP6,
CGB5, ZNF707, KRT23, NECAB1, MARCO, HRNR, MYH7, WBP2NL, CHRNA1, RHBG, CWH43, SPDEF, CXCL9, RDH16, POU3F1, WDR35, ESRRB, MN1, CGB7, AARS2, SMYD1, FGA, SYT2, A1CF, ALDOB,
CYP26A1, ALOX12B, CSN1S1, SERPINB4, LTF, CYP4X1, FHAD1, GIPC2, HAL, FCN2, RTBDN, LILRA4, SPINK2, IL7R, TIMP1, FOSL1, TEKT1, CAPSL, IL4I1, GPRC5A, CNFN, KCNMB1, DNAAF8, TMPRSS11A, SPRR3,
TRPM6, CCL5, CYP2C18, HSPA1L, KCNJ14, CDH7, CDA, ZSCAN12, CPB1, IGSF6, CDSN, ITGBL1, SLC16A9, SCGB3A2, FGG, LILRB1, HS3ST6, CACNA1H, IBSP, GDPD3, MMP12, TRH, SYTL3, DPY19L2P1, KLK7,
SCUBE2, CSHL1, SCML2, PIERCE1, DNTT, PMEL, CCL4, CSN2, PIH1D2, KLK6, PLEKHM3, GNGT1, CGB1, PROKR1, ASGR2, KATNAL2, NOXO1, LILRA2, NPAS3, CSH2, RELL2, SFTPD, TRPC4, SLC16A8, RNF32,
LRFN4, LRP2BP, TGM3, LYZL4, CLCA2, KRT6C, UBIAD1, CCT6B, PTK2B, ATP4B, CFAP276, TLX1, FUT4, ATP12A, TMEM79, ELOVL3, SERPINB2, LYPD3, MEIG1, BCL2A1, UNC13C, GH1, HSF4, CHST6, DNAI4,
SLC23A1, DMKN, MEGF10, CAMP, PRTN3, CCR7, DGKG, ARPP21, TIAM2, LBX1, PPP1R17, KRT6B, EDA, COL19A1, ADCYAP1, KRT1, CA6, STOML3, ROPN1L, SERPINB3, GUCA2A, WFDC5, KRT78, CLIC3, NSG1,
ABI3, TMC1, NPPB, CD5, PLA1A, CHST5, PLA2G2D, GNAL, BCAN, TREML1, CES1P1, LILRA3, TNFRSF9, IL36RN, KCNMA1, GIP, SBSN, TCEAL7, RASGRF1

Study: PMC7889611
